# PMC7450930 F7

Organism: Homo sapiens
Source: Enrichr library PFOCR Pathways 2023
Set type: genes read from a pathway figure of a published paper
Resource: https://pfocr.wikipathways.org/

Genes (13):
- AK1 (adenylate kinase 1)
- CCL12
- CCL2 (C-C motif chemokine ligand 2)
- GSK3B (glycogen synthase kinase 3 beta)
- HIF1A (hypoxia inducible factor 1 subunit alpha)
- IL22 (interleukin 22)
- IL22B
- INSR (insulin receptor)
- MMP1 (matrix metallopeptidase 1)
- MMP1A
- MMP2 (matrix metallopeptidase 2)
- STAT3 (signal transducer and activator of transcription 3)
- UNK (unk zinc finger)

Study: PMC7450930
